Regulon: BMY2 binding targets
Species: Arabidopsis thaliana
Database: Plant Cistrome DAP-seq (O'Malley et al. 2016)
Family: BES1
Product: beta-amylase 2
GEO sample: GSM1925151
Assay: DAP-seq on PCR-amplified, unmethylated leaf genomic DNA
Peaks: 2265
Target rule: peak summit from 1,000 bp upstream to 200 bp downstream of the gene start

Genes with a peak near their start (980):
AAE5, AAH, AAPT1, ABCB14, ABCC14, ABCD1, ABCF2, ABI5, ABIL1, ABR1, ACX4, ADK, AFP3, AGL14, AGL53, AGL67, AGL94, AGP2, AHL18, AIB, AKR4C8, ALDH3H1, AOC2, AOC3, AOR,
APC3, APE1, APO2, APO3, APPR6, APS2, APX3, ARA-2, ARF16, ARF18, ARPC3, ASL1, AT1G01240, AT1G02040, AT1G02660, AT1G02670, AT1G03280, AT1G03982, AT1G03990, AT1G04560, AT1G04680, AT1G05340, AT1G05835, AT1G06923, AT1G07080,
AT1G07500, AT1G07740, AT1G07985, AT1G09500, AT1G09870, AT1G11470, AT1G11700, AT1G12030, AT1G12120, AT1G12130, AT1G12250, AT1G12630, AT1G13310, AT1G13820, AT1G14010, AT1G14020, AT1G14160, AT1G14330, AT1G14940, AT1G14950, AT1G15045, AT1G15180, AT1G15320, AT1G15330, AT1G15730,
AT1G15740, AT1G16290, AT1G16515, AT1G16520, AT1G16740, AT1G17330, AT1G17620, AT1G18735, AT1G18940, AT1G18950, AT1G19000, AT1G19310, AT1G19320, AT1G19490, AT1G19840, AT1G19970, AT1G19980, AT1G20670, AT1G20870, AT1G20875, AT1G21920, AT1G21975, AT1G22600, AT1G23070, AT1G23750,
AT1G24060, AT1G25240, AT1G26740, AT1G26771, AT1G26795, AT1G27461, AT1G27700, AT1G27710, AT1G27990, AT1G28350, AT1G28395, AT1G28530, AT1G28540, AT1G29179, AT1G29180, AT1G29785, AT1G29790, AT1G30130, AT1G30580, AT1G30630, AT1G30640, AT1G31050, AT1G31410, AT1G31920, AT1G33170,
AT1G33290, AT1G35820, AT1G36970, AT1G36980, AT1G44820, AT1G48210, AT1G48430, AT1G48440, AT1G49610, AT1G50000, AT1G51400, AT1G52325, AT1G52430, AT1G52710, AT1G52720, AT1G55365, AT1G56150, AT1G56165, AT1G56460, AT1G59860, AT1G61065, AT1G61910, AT1G62420, AT1G62863, AT1G63720,
AT1G64140, AT1G64142, AT1G64150, AT1G64460, AT1G64470, AT1G65000, AT1G65690, AT1G66553, AT1G67785, AT1G67792, AT1G67856, AT1G68110, AT1G68400, AT1G69150, AT1G69460, AT1G69470, AT1G69480, AT1G69570, AT1G69800, AT1G70280, AT1G70650, AT1G72020, AT1G72030, AT1G72100, AT1G72250,
AT1G73020, AT1G73480, AT1G73885, AT1G75140, AT1G76380, AT1G77030, AT1G77090, AT1G77093, AT1G77290, AT1G77370, AT1G77480, AT1G77700, AT1G77940, AT1G79090, AT1G79100, AT1G79630, AT1G80120, AT2G01010, AT2G01020, AT2G01021, AT2G01023, AT2G01130, AT2G01275, AT2G03130, AT2G03700,
AT2G03810, AT2G04046, AT2G05786, AT2G05790, AT2G06555, AT2G11522, AT2G13463, AT2G13547, AT2G14800, AT2G16230, AT2G16240, AT2G16245, AT2G17600, AT2G18193, AT2G18540, AT2G20250, AT2G20870, AT2G21380, AT2G21510, AT2G22241, AT2G23100, AT2G23110, AT2G28490, AT2G28780, AT2G29170,
AT2G29180, AT2G29510, AT2G30480, AT2G30766, AT2G31010, AT2G32020, AT2G32150, AT2G32415, AT2G33180, AT2G33847, AT2G34150, AT2G36650, AT2G36895, AT2G37240, AT2G38000, AT2G38025, AT2G38304, AT2G38610, AT2G38660, AT2G38820, AT2G38905, AT2G39170, AT2G39860, AT2G41160, AT2G41312,
AT2G42040, AT2G42360, AT2G42640, AT2G42750, AT2G42920, AT2G42940, AT2G42950, AT2G43120, AT2G44360, AT2G44400, AT2G44660, AT2G44920, AT2G45685, AT2G46000, AT2G46200, AT2G46520, AT2G46787, AT2G47350, AT3G02468, AT3G02480, AT3G03290, AT3G03320, AT3G03341, AT3G03350, AT3G03440,
AT3G03790, AT3G03890, AT3G04010, AT3G04020, AT3G04360, AT3G04470, AT3G04860, AT3G05500, AT3G05510, AT3G05980, AT3G06760, AT3G06780, AT3G06895, AT3G07250, AT3G08636, AT3G08640, AT3G08910, AT3G08930, AT3G09470, AT3G09480, AT3G09490, AT3G09570, AT3G10210, AT3G10415, AT3G10595,
AT3G11150, AT3G11405, AT3G11770, AT3G12000, AT3G12010, AT3G12012, AT3G12320, AT3G12850, AT3G12860, AT3G13130, AT3G13180, AT3G13510, AT3G14360, AT3G14595, AT3G15280, AT3G15290, AT3G15357, AT3G15460, AT3G15520, AT3G15640, AT3G15940, AT3G16350, AT3G17250, AT3G17520, AT3G17530,
AT3G18210, AT3G18215, AT3G19274, AT3G19500, AT3G20710, AT3G20720, AT3G21600, AT3G22510, AT3G24517, AT3G24929, AT3G25400, AT3G27025, AT3G27968, AT3G27970, AT3G28700, AT3G30300, AT3G30520, AT3G41761, AT3G42728, AT3G43291, AT3G44704, AT3G44713, AT3G44716, AT3G45230, AT3G45450,
AT3G45730, AT3G48070, AT3G48230, AT3G48510, AT3G48515, AT3G48660, AT3G48800, AT3G48810, AT3G49270, AT3G49810, AT3G49830, AT3G50751, AT3G50895, AT3G51000, AT3G51180, AT3G51750, AT3G52220, AT3G52230, AT3G52955, AT3G53380, AT3G54000, AT3G54100, AT3G54310, AT3G54680, AT3G55570,
AT3G55640, AT3G55780, AT3G56350, AT3G56360, AT3G56580, AT3G57540, AT3G57590, AT3G57680, AT3G58640, AT3G59200, AT3G59490, AT3G59500, AT3G59765, AT3G59780, AT3G60200, AT3G60340, AT3G60410, AT3G60540, AT3G60690, AT3G60730, AT3G61826, AT3G61827, AT3G62097, AT3G62260, AT3G62528,
AT3G62530, AT3G63480, AT4G00030, AT4G01130, AT4G01575, AT4G01671, AT4G02370, AT4G06479, AT4G06526, AT4G07666, AT4G07950, AT4G09620, AT4G11876, AT4G11910, AT4G11985, AT4G12130, AT4G12340, AT4G12432, AT4G12840, AT4G12850, AT4G14290, AT4G14300, AT4G14530, AT4G14900, AT4G15470,
AT4G16146, AT4G16155, AT4G16270, AT4G16650, AT4G16660, AT4G16970, AT4G17280, AT4G17560, AT4G17720, AT4G17940, AT4G18950, AT4G21010, AT4G21020, AT4G21930, AT4G22180, AT4G22592, AT4G22730, AT4G23420, AT4G23432, AT4G23820, AT4G23840, AT4G24200, AT4G25433, AT4G25719, AT4G26820,
AT4G27415, AT4G27530, AT4G32105, AT4G33467, AT4G33540, AT4G33890, AT4G33980, AT4G34330, AT4G35110, AT4G35360, AT4G35370, AT4G35589, AT4G37850, AT4G38300, AT4G39040, AT4G39130, AT4G39280, AT4G39300, AT4G39404, AT4G39700, AT4G39838, AT4G40065, AT4G40070, AT5G01170, AT5G01320,
AT5G02220, AT5G02690, AT5G02730, AT5G02740, AT5G02811, AT5G03995, AT5G04920, AT5G05220, AT5G05250, AT5G05480, AT5G05965, AT5G06970, AT5G06980, AT5G07315, AT5G07360, AT5G07730, AT5G07810, AT5G08505, AT5G08510, AT5G08670, AT5G08680, AT5G09940, AT5G09995, AT5G10290, AT5G10340,
AT5G10740, AT5G10745, AT5G11620, AT5G11680, AT5G12090, AT5G12930, AT5G13100, AT5G13240, AT5G13500, AT5G13900, AT5G14011, AT5G14710, AT5G15265, AT5G15948, AT5G15950, AT5G16120, AT5G16140, AT5G16200, AT5G16210, AT5G16375, AT5G16550, AT5G16800, AT5G17795, AT5G17950, AT5G18190,
AT5G18200, AT5G18470, AT5G18755, AT5G19810, AT5G20190, AT5G20670, AT5G21960, AT5G22580, AT5G22970, AT5G23470, AT5G24750, AT5G26840, AT5G33399, AT5G33406, AT5G36210, AT5G37690, AT5G38200, AT5G40340, AT5G41380, AT5G41390, AT5G42092, AT5G42290, AT5G42440, AT5G42591, AT5G42740,
AT5G42957, AT5G42960, AT5G44310, AT5G45630, AT5G46417, AT5G46420, AT5G46460, AT5G47180, AT5G47900, AT5G48385, AT5G49138, AT5G49610, AT5G50360, AT5G50361, AT5G51340, AT5G51360, AT5G51370, AT5G52070, AT5G52430, AT5G52980, AT5G52990, AT5G53030, AT5G53045, AT5G53220, AT5G53710,
AT5G53720, AT5G54148, AT5G54365, AT5G54370, AT5G55670, AT5G55840, AT5G56100, AT5G56840, AT5G57785, AT5G59900, AT5G60000, AT5G60010, AT5G61630, AT5G61820, AT5G61830, AT5G61940, AT5G63087, AT5G65300, AT5G65370, AT5G65920, AT5G66900, AT5G67460, ATAF1, ATECP31, ATMAK3,
ATOEP16-2, AtS40-3, BAG7, BAM1, BAM7, BAP2, BAT5, BEH1, BEH2, BEH4, BGAL17, BGLU43, bHLH071, bHLH38, BIM2, BMY3, BOA, BON3, BRG3, BRM, BTI3, BTS, BUB3.1, BUG22, CAC3,
CAT7, CAX7, CBF1, CBL1, CBL2, CBL9, CBSX4, CDKB1;2, CHAT, CIPK15, ckl12, CKX5, CLS, CNGC4, COR15B, CPN20, Cpn60beta3, CPSF100, cPT1, CRA1, CRK41, CRR2, CRT1a, CRT1b, CRU2,
CRY3, CSLG1, CSLG3, CSY3, CYCP2;1, CYP707A1, CYP79B3, CYP81H1, CYP84A4, DABB1, DDL, DEK1, DFR, DGAT3, DGD1, DIN9, DIP2, DL1E, dNK, DPE2, DPMS3, DVL21, EDA12, EMB2423, EMB2804,
EMB3126, ENOC, ENODL2, ENP, EPC1, ERD9, ERF11, ETFQO, FAP1, FBH3, FBW2, FD4, FEI1, FEI2, FER2, FEZ, FHL, FLA18, FRO6, ftsh10, G2484-1, G3Pp4, GALS2, GAPCP-2, GATA12,
GAUT7, GBF1, GC5, GEA6, GLYI7, GPAT7, GR1, GRF3, GSL1, GSTL3, GSTU13, GTG1, HAC1, HAC12, HB17, HCF106, HEN2, HHP2, HMGB4, HRB1, HSD6, HTA8, HTB4, IAA20, IMPA-9,
IMPL2, IPK1, IPK2a, IPT1, IRT1, ITPK1, JAZ3, JAZ6, KDTA, KPHMT1, KUP5, LAX3, LBD10, LBD20, LBD31, LCAT3, LCD1, LCR4, LEA18, LEA4-5, LHCA2, LOG4, LOG6, LPPgamma, LPR1,
LpxA, LSF1, LTI65, LTP4, LYK5, MAN7, MAPR4, MBD11, MEE65, MES5, MGP3, MIPS1, MIPS2, MIR156h, MIR157d, MIR164a, MIR164b, MIR164c, MIR396b, MIR777, MIR858a, MPK7, MPK9, MS1, MSRB4,
MTM1, MTP11, MUR3, MYB12, MYB56, MYB83, MYB85, MYC2, NAC102, NAD-ME2, NAP1;4, NDB3, NF-YA3, NF-YB3, NF-YC10, NF-YC2, NOXY2, NRPB9B, NS1, NTMC2T6.2, NUDX14, NUDX19, NYC1, OEP6, OFP4,
OLEO1, OLEO3, OPT2, OPT3, ORTHL, P1R3, PAH1, PDCB4, PDH-E1 BETA, PDIL1-3, PDLP4, PEI1, PEX22, PGLCT, PHR2, PHT4;5, PHYB, PID, PIRL4, PIRL9, PLDP2, PLP9, PMH1, PMSR1, PMSR4,
POP1, POR C, PP2-B11, PP2CA, PRA8, PRF3, PRN, PRP1, PRR7, PRR9, PSAE-2, PSRP4, PSY1, PUB19, PUB25, PUB26, PUB29, PUB43, PUMP1, PUP16, PYL1, PYL2, PYL5, RABA1i, RABA2b,
RAD23A, RAD23C, RAP2.6, RbcX1, RBL3, RD26, RGP1, RGP2, RHD4, RHL2, RKD5, RKP, RLP29, RNEE/G, ROC1, ROC3, ROPGEF4, ROT4, RPL23AA, RPT1A, RR5, RRF, RRTF1, RSH3, RSZ21,
RTFL6, RVE8, SAC9, SAG20, SAMBA, SAMDC, SAT32, SAUR36, SCPL49, SD3, SDF2, SDH2-3, SDR5, SEP3, SFH12, SHOC1, SHOT1, SHV3, SIP1, SIR, SKIP1, SKIP2, SKP2A, SLD1, SLK2,
smB, SMO2-2, SNF7.1, SOT18, SP1L4, SPD1, SPDS1, SPP, SQE3, STE14A, SUT4, SWEET14, SWI1, SWN, SYP23, SYP52, TAPX, TAS3b, TCP10, TET14, TET3, TET4, TFIIIA, TIC, TIFY10B,
TMAC2, TMM, TOPP3, TOPP7, TOR1, TOZ, TPPF, TPPG, TPPI, TPR15, TRFL5, TSB2, TTG2, TUA2, TUA6, TUB7, U3B, U49.1, UBC18, UGT73B5, UGT74E2, UGT75B2, UGT78D3, UGT85A2, UGT85A3,
UGT85A5, UGT85A7, UMAMIT23, UMAMIT24, UNE7, UP6, UPF3, UPL1, UVI4-LIKE, VAT1, VEL1, VIM1, VIM5, VPS35A, VPS46.2, VTI1B, WIP2, WIP3, WOX4, WRI1, WRKY12, WRKY43, WRKY51, WRKY62, WRKY7,
WRKY8, XERO1, XK-1, XLG3, XT2
